Organism: Arabidopsis thaliana
Source: Gene Ontology annotations
Aspect: biological process
Evidence codes: IBA biological aspect of ancestor; IMP mutant phenotype

Genes annotated directly (3):
- DEK1 (calpain-type cysteine protease family): acts upstream of positive effect, IMP PMID:25315606 | involved in, IMP PMID:23095885
- ERMO2 (Sec23/Sec24 protein transport family protein): acts upstream of negative effect, IMP PMID:25315606
- CR4 (crinkly4): acts upstream of positive effect, IMP PMID:25315606 | involved in, IBA

Further genes annotated to more specific terms (1):
- LGO (LOSS OF GIANT CELLS FROM ORGANS)

GO term: sepal giant cell differentiation
The process in which a relatively unspecialized cell acquires specialized features of a sepal giant cell. A sepal giant cell is a pavement cell that is part of the sepal epidermis and stretches one fifth the length of the sepal with a chromosome content of 16C.
Identifier: GO:0090392
Parent terms: is a plant epidermal cell differentiation
Child terms with annotated genes: sepal giant cell development (1)
